Organism: Homo sapiens
Source: Enrichr library PFOCR Pathways 2023
Set type: genes read from a pathway figure of a published paper
Resource: https://pfocr.wikipathways.org/

Genes (11):
- PDK1 (pyruvate dehydrogenase kinase 1)
- IL10 (interleukin 10)
- FOXP3 (forkhead box P3)
- ICOS (inducible T cell costimulator)
- IL21 (interleukin 21)
- CD4 (CD4 molecule)
- RHEB (Ras homolog, mTORC1 binding)
- KLF2 (KLF transcription factor 2)
- IL22B
- IL22 (interleukin 22)
- CCR6 (C-C motif chemokine receptor 6)

Gene list: PMC3539736 F3
Study: PMC3539736
